# CP-220629

Organism: Homo sapiens
Source: Probes & Drugs

Targets (4):
- PDE4D (phosphodiesterase 4D): biochemical pActivity 6.36
- PDE4B (phosphodiesterase 4B): biochemical pActivity 6.36
- PDE4A (phosphodiesterase 4A): biochemical pActivity 6.36
- PDE4C (phosphodiesterase 4C): biochemical pActivity 6.36
